Organism: Homo sapiens
Source: Enrichr library HuBMAP ASCTplusB augmented 2022
Set type: marker genes of a cell type
Resource: https://hubmapconsortium.github.io/ccf-asct-reporter/

Genes (105):
- RP11-281O15.2
- RP11-290L1.6
- RP11-281J9.1
- RP11-288G3.3
- RP11-272J7.6
- RP11-289A15.1
- RP11-283C24.2
- RP11-288G3.4
- RP11-290P14.2
- RP11-281P11.1
- RP11-289I10.2
- RP11-293B7.1
- RP11-282M16.1
- RP11-290L7.3
- RP11-272M24.2
- RP11-28O3.1
- TRPM5 (transient receptor potential cation channel subfamily M member 5)
- RP11-288K12.1
- RP11-293F5.8
- RP11-270L13.1
- RP11-270B14.1
- RP11-272G22.3
- RP11-293G6__B.8
- RP11-287D1.3
- RP11-28P17.3
- RP11-292K15.1
- RP11-294C11.1
- RP11-286H14.1
- RP11-294C11.10
- RP11-293B20.2
- RP11-289K10.1
- RP11-290L1.4
- RP11-289E15.1
- RP11-272L13.2
- RP11-274B21.3
- RP11-274B21.4
- RP11-290L1.7
- RP11-286B5.1
- RP11-290L7.5
- RP11-272P10.3
- KRT20 (keratin 20)
- RP11-293K19.1
- RP11-294C11.3
- RP11-274B21.12
- RP11-287F9.1
- RP11-274B21.5
- RP11-288D15.1
- RP11-281H11.2
- RP11-282M24.1
- RP11-289I10.3
- RP11-288C17.3
- RP11-272G22.2
- RP11-287J9.1
- RP11-270F18.2
- RP11-284L19.1
- RP11-270C12.3
- RP11-274J15.2
- POU2F3 (POU class 2 homeobox 3)
- RP11-273P3.1
- RP11-285A15.1
- RP11-274E7.1
- RP11-271C24.3
- RP11-290I21.2
- RP11-271K11.5
- RP11-288C17.1
- RP11-291O7.1
- RP11-281B1.2
- RP11-286N22.8
- RP11-288E14.2
- RP11-294C11.11
- RP11-290O12.1
- RP11-292K15.2
- RP11-274B21.2
- RP11-291C6.1
- DCLK1 (doublecortin like kinase 1)
- RP11-272G22.1
- RP11-274B21.13
- RP11-292B8.2
- RP11-286H14.2
- RP11-293I14.2
- RP11-28B23.1
- RP11-281O15.5
- RP11-274B18.3
- RP11-286H14.4
- PTGS1 (prostaglandin-endoperoxide synthase 1)
- RP11-284B18.3
- RP11-274E7.2
- RP11-291L19.1
- RP11-270M14.1
- RP11-271K11.1
- RP11-284H12.1
- RP11-271K11.6
- RP11-293A21.2
- RP11-290H9.2
- RP11-293D9.2
- RP11-292I17.1
- RP11-291L22.9
- RP11-285M22.2
- RP11-288H12.3
- RP11-290D2.5
- RP11-274E6.1
- RP11-291H24.1
- RP11-281O15.7
- RP11-274B21.1
- RP11-272L13.4

Set: Intestinal Tuft cell - Large Intestine
